# peb-1 (FLYWCH-type zinc finger-containing protein peb-1)

Organism: Caenorhabditis elegans
Source: ChIP-Atlas target genes
Method: ChIP-seq peaks within 5 kb of the transcription start site, averaged over public experiments; at most 1,000 genes are listed

Genes ranked by mean peak score (278):
F52G2.3, dnc-6, Y54E10A.10, lgx-1, C54G7.1, pef-1, fbxa-55, clc-22, Y14H12A.1, 2L52.1, nas-30, C24H10.4, C24H10.3, nlp-56, Y57G11C.8, Y57G11C.1130, Y48D7A.1, Y41G9A.6, B0403.6, nlp-46, lgmn-1, T28H10.2, lgc-26, Y50D4B.2, hex-5,
Y73F4A.2, Y73F4A.1, Y80D4G.2, R13A5.11, nas-6, ssp-36, msp-79, srv-22, srv-21, srv-19, Y102F5A.1, ule-5, Y62H9A.8, Y62H9A.7, vha-7, C26H9A.3, fbxa-190, F56C3.7, str-222, str-221, Y46H3D.1, frm-5.2, nsph-3.1, Y69E1A.1, trf-2,
srsx-25, Y62E10A.3, W02A2.8, srh-209, Y51A2B.9, Y51A2B.16, clec-9, Y46G5A.39, Y7A5A.7, prhg-1, tbb-4, memb-1, Y106G6E.4, Y49G5A.1, cTel55X.1, ZK1025.8, ZK1025.2, npr-30, fbxa-6, cTel54X.2, fbxa-75, fbxa-35, fbxa-28, nhr-259, dbd-18,
tmed-13, acr-25, Y73B6BL.27, vha-19, Y55H10A.2, Y119C1B.3, C55C3.8, ZK1086.3, ZK1086.2, idpp-2, asna-1, cyp-33C9, alg-2, Y73C8C.4, srz-32, grd-3, grd-13, C04C3.7, srbc-27, T27C5.10, H19J13.2, C04B4.6, C04B4.1, haf-7, wve-1,
R06C1.4, cpn-3, srxa-8, srd-43, srd-42, unc-30, best-2, B0564.2, pot-3, ttr-17, set-15, nhr-104, R11E3.1, srg-34, nhr-244, nas-29, F58A6.5, F58A6.1, pudl-1, Y54G2A.48, sre-47, pudl-2, Y39G8B.13, Y39G8B.10, Y39G8B.9,
sri-63, btb-17, F39E9.14, Y119C1B.11, stha-3, fbxb-99, Y8A9A.2, Y81B9A.2, Y81B9A.1, fbxa-169, Y34F4.3, clc-23, C31C9.9, pes-10, lgc-35, nlp-55, clec-80, ZC334.7, Y71A12B.12, K08D8.6, K08D8.12, K08D8.11, K08D8.1, idpb-3, C04G6.6,
C04G6.2, C04G6.13, idpb-1, Y47H10A.5, Y47H10A.4, Y47H10A.3, Y61B8B.3, F31E9.6, Y20C6A.4, mpz-6, arrd-2, Y51B9A.6, Y51B9A.5, sdz-19, vet-6, gst-11, vep-2, plep-1, nxnr-1, clec-50, clec-49, W04E12.9, Y97E10AL.1, Y43F8B.2, lec-4,
gmeb-3, C44F1.1, srj-6, srh-246, srh-245, F31F4.17, scrm-2, ZK1053.2, ZK1053.1, msp-51, msp-113, ZK354.7, ZK354.6, fbxc-23, csp-1, csc-1, srz-9, fbxa-208, srv-14, efhc-1, egas-3, egas-1, col-42, F59D12.2, str-66,
bet-2, fbxa-77, fbxa-76, Y57E12B.4, ets-10, cka-2, C52B9.19, ceh-76, che-10, Y71F9AR.4, Y71F9AR.2, Y75D11A.6, Y51B9A.7, mys-2, gei-1, F10E7.2, F10E7.1, bicd-1, C43G2.3, age-1, Y14H12B.2, Y14H12B.1, clec-135, C16A11.7, Y81B9A.3,
snrp-40.1, inx-2, F08G12.3, nst-1, mrpl-10, cct-4, W04G3.11, W02H3.3, C03B1.5, C03B1.14, C03B1.10, srb-16, ceh-90, F13C5.2, daf-16, mtrr-1, gldi-3, C01G6.4, ugt-24, tir-1, C49A9.6, C49A9.5, C49A9.10, snr-4, rpt-1,
myrf-1, mif-2, cpr-1, sup-26, lin-42, arrd-1, T04B8.1, acd-5, str-52, srbc-24, srbc-20, F22F7.12, C45H4.21, C45H4.13, peb-1, hex-1, H09F14.1, egl-26, C50D2.6, C23H3.2, T19C3.5, T19C3.4, rpl-11.2, AH9.1, clec-163,
scl-19, asp-19, asp-18
